regulation of male gonad development
Homo sapiens, Harmonizome dataset GO Biological Process Annotations

Any process that modulates the frequency, rate or extent of male gonad development. (Gene Ontology, GO_2000018)

Link: http://amigo.geneontology.org/amigo/term/GO:2000018
Set type: biological process
Association: gene-biological process associations from curated gene annotations
Measurement: association by literature curation

Genes (10):
- SOX9 (SRY-box transcription factor 9)
- SRY (sex determining region Y)
- WT1 (WT1 transcription factor)
- NR5A1 (nuclear receptor subfamily 5 group A member 1)
- WNT4 (Wnt family member 4)
- ZFPM2 (zinc finger protein, FOG family member 2)
- SEMA3A (semaphorin 3A)
- CITED2 (Cbp/p300 interacting transactivator with ED-rich tail 2)
- DMRT1 (doublesex and mab-3 related transcription factor 1)
- ASMT (acetylserotonin O-methyltransferase)
